GO Biological Process 2026
Organism: Homo sapiens
Source: Enrichr
Each entry lists genes annotated to a Gene Ontology biological process.

AURKB, BIRC5, CDCA8, INCENP, NUMA1, PLSCR1 (Positive Regulation of Chromosome Separation (GO:1905820))
BCHE, CES2, CYP2D6, CYP3A4, CYP3A5 (Alkaloid Catabolic Process (GO:0009822))
CITED2, DHX37, NR5A1, SOX9, SRY, WNT4, WT1 (Regulation of Male Gonad Development (GO:2000018))
CBFB, LILRB4, NCKAP1L, RUNX1, RUNX3, SLC4A2, SOCS1, ZBTB7B (Regulation of CD8-positive, Alpha-Beta T Cell Differentiation (GO:0043376))
CD4, CSF2, FCAR, NPR2, PDE1B, PDE2A, ZFP36, ZFP36L2 (Response to Granulocyte Macrophage Colony-Stimulating Factor (GO:0097012))
HLA-A, HLA-B, HLA-E, HLA-G, SERPINB4, SERPINB9 (Protection From Natural Killer Cell Mediated Cytotoxicity (GO:0042270))
AKT2, METTL3, MTOR, NCK1, PKP1, SH3BGRL, YTHDF2 (Positive Regulation of Cytoplasmic Translational Initiation (GO:1904690))
CCL19, CCL21, CCR7, NOD1, NOD2, SLC11A1 (Positive Regulation of Dendritic Cell Antigen Processing and Presentation (GO:0002606))
C1QBP, CALR, CCL21, CCR6, CCR7, GAS6, IL12A, LGALS9 (Positive Regulation of Dendritic Cell Chemotaxis (GO:2000510))
CAMK4, CLEC7A, KIT, MAVS, PLCG2, RIGI, SCIMP, TICAM1 (Positive Regulation of Dendritic Cell Cytokine Production (GO:0002732))
AGER, HMGB1, LGALS1, LGALS3, LGALS9 (Positive Regulation of Dendritic Cell Differentiation (GO:2001200))
AR, EFCAB6, NCOA4, NKX3-1, PARK7, SPP1 (Response to Testosterone (GO:0033574))
PDCD6IP, SDC1, SDC4, SDCBP, STAM, TSG101 (Regulation of Extracellular Exosome Assembly (GO:1903551))
BCAR1, BCAR3, EDN1, EDN2, EDNRA, EDNRB, PLCB4, PTK2B (Endothelin Receptor Signaling Pathway (GO:0086100))
BBC3, BCL2L11, BOK, DDIT3, NCK1, NCK2, PMAIP1, RNF183 (Pos Reg Endoplasmic Reticulum Stress-Induced Intrinsic Apoptotic Signaling Pathway (GO:1902237))
NOG, RBP4, TBX5, TP73, VGLL4 (Negative Regulation of Cardiac Muscle Cell Proliferation (GO:0060044))
ACTN2, AKAP5, EHD1, EHD2, EIPR1, PLA2G4E, SORL1, ZDHHC2 (Positive Regulation of Endocytic Recycling (GO:2001137))
ADD1, CDH5, CLDN5, F11R, PROC, S1PR2 (Positive Regulation of Endothelial Cell Development (GO:1901552))
CARM1, GSN, IL6, PIAS4, PLA2G1B, PLA2R1, SFRP4, USP17L24 (Positive Regulation of Epithelial Cell Apoptotic Process (GO:1904037))
BBS2, BBS4, LEP, LEPR, MKKS, SIRT1, STAT3, UGCG (Leptin-mediated Signaling Pathway (GO:0033210))
CCDC87, CFAP69, LHFPL2, PRDM9, PRSS37 (Positive Regulation of Fertilization (GO:1905516))
DSTYK, FGFBP3, ITGB1, NPTN, NRXN1, PRKD2, SMOC2 (Positive Regulation of Fibroblast Growth Factor Receptor Signaling Pathway (GO:0045743))
ARHGEF7, DDR2, DMTN, ITGB1, PRKCE, PTK2, TGFB1, THBS1 (Positive Regulation of Fibroblast Migration (GO:0010763))
ARF6, DUSP3, IQSEC1, MAP4K4, MAPRE2, PAK4, PIK3R1, RHOU (Positive Regulation of Focal Adhesion Disassembly (GO:0120183))
BIN1, BMP2, CLCF1, HES1, ID2, NOTCH1, SERPINE2, TTBK1 (Positive Regulation of Astrocyte Differentiation (GO:0048711))
ISL1, LMO4, MDGA2, MNX1, TBX20, ZC4H2 (Spinal Cord Motor Neuron Differentiation (GO:0021522))
CCL3, CCR2, CRKL, CSF1, CX3CL1, P2RX4, P2RY12, TREM2 (Positive Regulation of Glial Cell Migration (GO:1903977))
IL1B, IL6, PRKCH, PRKCI, TNF (Positive Regulation of Glial Cell Proliferation (GO:0060252))
IL1B, IL6, LRP2, PRKCH, PRKCI, SOX8, TNF (Positive Regulation of Gliogenesis (GO:0014015))
CRH, ECRG4, GAL, GALR1, GHRL (Positive Regulation of Glucocorticoid Secretion (GO:2000851))
GNAQ, INHA, INHBA, INHBB, KISS1, KISS1R (Positive Regulation of Gonadotropin Secretion (GO:0032278))
EVI2B, HAX1, HCLS1, LEF1, RUNX1, TESC (Positive Regulation of Granulocyte Differentiation (GO:0030854))
ADCYAP1, DRD2, GHRH, GHRHR, GHRL, SELENOT (Positive Regulation of Growth Hormone Secretion (GO:0060124))
ACTN3, FBXO32, HDAC4, MYOG, SCN5A (Response to Denervation Involved in Regulation of Muscle Adaptation (GO:0014894))
ARID5A, ELAVL4, LARP4B, RBM24, TENT4A, TENT4B (Positive Regulation of 3'-UTR-mediated mRNA Stabilization (GO:1905870))
ARNT, EGR1, GATA3, HIF1A, HPN, PAX8, SLCO1C1 (Positive Regulation of Hormone Metabolic Process (GO:0032352))
AVPR1B, CYP4A11, CYP4F2, IL1B, P2RX4, PLA2G10, PLA2R1 (Positive Regulation of Icosanoid Secretion (GO:0032305))
CDH3, GH1, GHRH, GHRHR, IGF1, MYORG, PHIP, WNT1 (Positive Regulation of Insulin-Like Growth Factor Receptor Signaling Pathway (GO:0043568))
CALCA, IL16, ISL1, NLRP10, S100A13 (Positive Regulation of Interleukin-1 Alpha Production (GO:0032730))
CLEC7A, CSF2, IFNG, IL17A, IL17RA, MYD88, PLCG2 (Positive Regulation of Interleukin-23 Production (GO:0032747))
